Organism: Xenopus tropicalis
Source: Gene Ontology annotations
Aspect: biological process
Evidence codes: IBA biological aspect of ancestor

Genes annotated directly (2):
- star (steroidogenic acute regulatory protein): involved in, IBA
- tmem221 (transmembrane protein 221): involved in, IBA

Further genes annotated to more specific terms (5):
- erlin1 (ER lipid raft associated 1)
- erlin2 (ER lipid raft associated 2)
- fancd2os (FANCD2 opposite strand)
- fgfr4 (fibroblast growth factor receptor 4)
- scap (SREBF chaperone)

GO term: regulation of steroid biosynthetic process
Any process that modulates the frequency, rate or extent of the chemical reactions and pathways resulting in the formation of steroids, compounds with a 1,2,cyclopentanoperhydrophenanthrene nucleus.
Identifier: GO:0050810
Synonyms: regulation of steroid anabolism; regulation of steroid biosynthesis; regulation of steroid formation; regulation of steroid synthesis; regulation of steroidogenesis
Parent terms: is a regulation of steroid metabolic process; is a regulation of lipid biosynthetic process
Regulates: regulates steroid biosynthetic process
Child terms with annotated genes: negative regulation of steroid biosynthetic process (3); regulation of bile acid biosynthetic process (1); regulation of sterol biosynthetic process (3); regulation of testosterone biosynthetic process (1)
